Organism: Homo sapiens
Source: DisGeNET, all sources
Class: Disease or Syndrome

Score below 0.1, mostly text-mined (6):
NPPA NPPB DCD DCN GJA1 IL6

Disease: Acute ischemic heart disease
UMLS: C1510446
